GO term: negative regulation of oocyte development
Species: Sus scrofa
Database: Gene Ontology annotations
Description: Any process that decreases the rate or extent of the process whose specific outcome is the progression of an oocyte over time, from initial commitment of the cell to its specific fate, to the fully functional differentiated cell.
Identifier: GO:0060283
Parent terms: is a negative regulation of cell development; is a regulation of oocyte development; is a negative regulation of reproductive process
Regulates: negatively regulates oocyte development
Aspect: biological process
Evidence codes: IDA direct assay

Genes annotated directly (1):
- WEE2 (WEE2 oocyte meiosis inhibiting kinase): involved in, IDA PMID:19633431; IDA PMID:21123961
